bacterial sepsis
Rattus norvegicus, Alliance of Genome Resources disease annotations

A bacterial infectious disease has material basis in Bacteria.

Identifier: DOID:0040085
Parent terms: is a bacterial infectious disease; is a Sepsis
Evidence codes: IDA direct assay; IEA electronic annotation; IMP mutant phenotype

Associated genes (2):
- Trem1 (triggering receptor expressed on myeloid cells 1): implicated via orthology, IEA based on TREM1 (Hsa) | implicated, IDA PMID:16960786
- Lbp (lipopolysaccharide binding protein): marker via orthology, IEA based on LBP (Hsa) | implicated, IMP PMID:25874537
